# NFATC3 (nuclear factor of activated T cells 3)

Organism: Homo sapiens
Source: TFLink, small-scale evidence

Targets (4):
- CXCR5 (C-X-C motif chemokine receptor 5): chromatin immunoprecipitation assay, electrophoretic mobility shift assay, inferred by curator [HTRI]; PMID 14993281, 22900683
- TFF1 (trefoil factor 1): inferred by curator [TRRUST]; PMID 16219765, 29087512
- ABCA3 (ATP binding cassette subfamily A member 3): chromatin immunoprecipitation assay, inferred by curator [GTRD, TFactS_via_DoRothea]; PMID 22761861, 27924024, 17890326
- CTSD (cathepsin D): inferred by curator [TRRUST]; PMID 16219765, 29087512
